Disease: Adenosarcoma
Species: Homo sapiens
Database: DisGeNET, all sources
UMLS: C0001442
Class: Neoplastic Process

Score below 0.1, mostly text-mined (9):
- EGFR (epidermal growth factor receptor)
- TP53 (tumor protein p53)
- CDKN2A (cyclin dependent kinase inhibitor 2A)
- CTNNB1 (catenin beta 1)
- ERBB2 (erb-b2 receptor tyrosine kinase 2)
- S100A4 (S100 calcium binding protein A4)
- SAI1 (suppression of anchorage independence 1)
- MED12 (mediator complex subunit 12)
- DICER1 (dicer 1, ribonuclease III)
